Disease: ovarian germ cell cancer
Species: Rattus norvegicus
Database: Rat Genome Database disease ontology annotations
Description: An ovarian cancer that originates in the germ (egg) cells of the ovary.
Identifier: DOID:2156
Synonyms: germ cell neoplasm of ovary; germ cell tumor of ovary
Parent terms: is a ovarian cancer; is a germ cell cancer
Child terms with annotated genes: malignant ovarian germ cell neoplasm (4)
Evidence codes: ISO sequence orthology

Genes annotated directly (1):
- Sall4 (spalt-like transcription factor 4): ISO PMID:19295406

Further genes annotated to more specific terms (4):
- Fancm (FA complementation group M)
- Cbl (Cbl proto-oncogene)
- Max (MYC associated transcriptional regulator X)
- Pik3ca (phosphatidylinositol-4,5-bisphosphate 3-kinase, catalytic subunit alpha)
